intrinsic apoptotic signaling pathway in response to osmotic stress (GO:0008627)
Mus musculus, miEAA, GO Annotations indirect mature

microRNAs (31):
mmu-miR-1187 mmu-miR-1197-3p mmu-miR-15a-5p mmu-miR-17-5p mmu-miR-181b-5p mmu-miR-24-3p mmu-miR-26a-5p mmu-miR-297a-5p mmu-miR-297b-3p mmu-miR-30e-5p mmu-miR-34b-5p mmu-miR-466a-3p mmu-miR-466a-5p mmu-miR-466d-3p mmu-miR-466d-5p mmu-miR-466e-3p mmu-miR-466e-5p mmu-miR-466f-3p mmu-miR-466i-5p mmu-miR-466k mmu-miR-466l-5p mmu-miR-466n-3p mmu-miR-466p-5p mmu-miR-467f mmu-miR-467g
mmu-miR-503-5p mmu-miR-541-5p mmu-miR-669f-3p mmu-miR-669m-3p mmu-miR-706 mmu-miR-883b-5p
